Disease: plasminogen deficiency type I
Species: Mus musculus
Database: Alliance of Genome Resources disease annotations
Description: A syndrome characterized by decreased serum plasminogen activity, decreased plasminogen antigen levels, and chronic mucosal pseudomembranous lesions typically manifesting as ligneous conjunctivitis that has material basis in homozygous or compound heterozygous mutation in PLG on chromosome 6q26.
Identifier: DOID:0111592
Synonyms: plasminogen deficiency, type 1
Parent terms: is a autosomal recessive disease; is a syndrome; is a conjunctivitis; is a Genetic Skin Diseases
Evidence codes: IEA electronic annotation

Associated genes (1):
- Plg (plasminogen): implicated via orthology, IEA based on PLG (Hsa)
